# mesangial cell-matrix adhesion

Organism: Mus musculus
Source: Gene Ontology annotations
Aspect: biological process
Evidence codes: ISO sequence orthology; ISS sequence or structural similarity

The binding of a mesangial cell to the extracellular matrix via adhesion molecules. A mesangial cell is a cell that encapsulates the capillaries and venules in the kidney.

Genes annotated directly (3):
- Ccl21a (C-C motif chemokine ligand 21 (serine)): involved in, ISS; ISO
- Ccl21b (C-C motif chemokine ligand 21B (leucine)): involved in, ISO
- Cd34 (CD34 antigen): involved in, ISS

Identifier: GO:0035759
Parent terms: is a cell-matrix adhesion
